# cell migration in diencephalon

Organism: Xenopus tropicalis
Source: Gene Ontology annotations
Aspect: biological process
Evidence codes: ISS sequence or structural similarity

The orderly movement of a cell that will reside in the diencephalon.

Genes annotated directly (1):
- foxb1 (forkhead box B1): acts upstream of or within, ISS

Identifier: GO:0061381
Parent terms: is a forebrain cell migration; part of diencephalon development
